mRNA (2'-O-methyladenosine-N6-)-methyltransferase activity
Canis lupus familiaris, Gene Ontology annotations

Catalysis of the reaction: S-adenosyl-L-methionine + m(7)G(5')pppAm = S-adenosyl-L-homocysteine + m(7)G(5')pppm(6)Am.

Identifier: GO:0016422
Parent terms: is a mRNA methyltransferase activity
Aspect: molecular function
Evidence codes: IEA electronic annotation

Genes annotated directly (2):
- METTL3 (methyltransferase 3, N6-adenosine-methyltransferase complex catalytic subunit): enables, IEA
- PCIF1 (phosphorylated CTD interacting factor 1): enables, IEA
